Organism: Caenorhabditis elegans
Source: WormBase phenotype annotations

Genes whose perturbation gives this phenotype (26):
- 21ur-2262 (ncRNA): (allele) WBPaper00043908
- daf-5 (Ski protein homolog): (allele) WBPaper00043908
- unc-8 (Degenerin unc-8): (allele) WBPaper00043908
- egl-36 (Potassium voltage-gated channel protein egl-36): (allele) WBPaper00043908
- 21ur-4646 (ncRNA): (allele) WBPaper00043908
- unc-31 (Calcium-dependent secretion activator): (allele) WBPaper00043908
- egl-23 (Potassium channel domain-containing protein): (allele) WBPaper00043908
- 21ur-7268 (ncRNA): (allele) WBPaper00043908
- unc-77 (Sodium leak channel NALCN): (allele) WBPaper00043908
- 21ur-5158 (ncRNA): (allele) WBPaper00043908
- acr-14 (AcetylCholine Receptor): (allele) WBPaper00043908
- 21ur-8078 (ncRNA): (allele) WBPaper00043908
- unc-79 (Uncoordinated protein 79): (allele) WBPaper00043908
- unc-18 (Acetylcholine regulator unc-18): (allele) WBPaper00043908
- 21ur-14100 (ncRNA): (allele) WBPaper00043908
- egl-28: (allele) WBPaper00043908
- pkc-1 (Protein kinase C;Protein kinase C-like 1B): (allele) WBPaper00043908
- npr-12 (G-protein coupled receptors family 1 profile domain-containing protein): (allele) WBPaper00043908
- egl-17 (uncharacterized protein): (allele) WBPaper00043908
- dop-2 (Dopamine receptor 2): (allele) WBPaper00043908
- 21ur-4260 (ncRNA): (allele) WBPaper00043908
- egl-8 (1-phosphatidylinositol 4,5-bisphosphate phosphodiesterase;1-phosphatidylinositol 4,5-bisphosphate phosphodiesterase beta egl-8;Phosphoinositide phospholipase C): (allele) WBPaper00043908
- lin-39 (Homeobox protein lin-39): (allele) WBPaper00043908
- ins-18 (INSulin related): (allele) WBPaper00043908
- egl-50: (allele) WBPaper00043908
- egl-44 (TEA domain-containing protein;Transcription enhancer factor-like protein egl-44): (allele) WBPaper00043908

Phenotype: nose movement decreased
Animals exhibit a decrease in the movement of the extreme anterior portion of the body to a new location compared to control.
Identifier: WBPhenotype:0002302
Parent terms: is a nose movement variant
